# Non-coding RNA: asRNA

Organism: Caenorhabditis elegans
Source: WormCat

Genes (16):
F54E2.8, F48C1.15, T08G5.19, K12G11.14, anr-44, anr-16, K10H10.15, Y37E11B.16, Y71G12B.44, C06C6.12, K08F4.15, anr-53, anr-2, K07C11.14, B0035.20, C02F4.12
